Organism: Gallus gallus
Source: Gene Ontology annotations
Aspect: biological process
Evidence codes: IBA biological aspect of ancestor; IEA electronic annotation

Genes annotated directly (2):
- A0A8V0X0N6: involved in, IBA
- TRUB2 (TruB pseudouridine synthase family member 2): involved in, IBA; IEA

Genes annotated directly: involved in, IEA (7):
- COA3 (cytochrome c oxidase assembly factor 3)
- FASTKD3 (FAST kinase domains 3)
- MPV17L2 (MPV17 mitochondrial inner membrane protein like 2)
- NFAT5 (nuclear factor of activated T-cells 5)
- RPUSD3 (RNA pseudouridylate synthase domain containing 3)
- RPUSD4 (RNA pseudouridylate synthase domain containing 4)
- SLC6A6 (solute carrier family 6 member 6)

GO term: positive regulation of mitochondrial translation
Any process that activates or increases the frequency, rate or extent of the chemical reactions and pathways resulting in the formation of proteins by the translation of mRNA in a mitochondrion.
Identifier: GO:0070131
Synonyms: positive regulation of mitochondrial protein anabolism; positive regulation of mitochondrial protein biosynthesis; positive regulation of mitochondrial protein formation; positive regulation of mitochondrial protein synthesis
Parent terms: is a positive regulation of translation; is a regulation of mitochondrial translation
Regulates: positively regulates mitochondrial translation
